Organism: Homo sapiens
Source: miEAA, miRPathDB GO Biological process mature

microRNAs (3):
hsa-miR-186-5p hsa-miR-185-5p hsa-miR-101-3p

microRNA set: telomerase holoenzyme complex assembly
